# L-ornithine transmembrane transporter activity

Organism: Danio rerio
Source: Gene Ontology annotations
Aspect: molecular function
Evidence codes: IBA biological aspect of ancestor

Enables the transfer of L-ornithine from one side of a membrane to the other. L-ornithine is 2,5-diaminopentanoic acid.

Genes annotated directly (3):
- slc7a2 (solute carrier family 7 member 2): enables, IBA
- slc25a15b (solute carrier family 25 member 15b): enables, IBA
- slc7a1a (solute carrier family 7 member 1a): enables, IBA

Identifier: GO:0000064
Parent terms: is a L-amino acid transmembrane transporter activity
